Disease: diabetes, deafness, developmental delay, and short stature syndrome
Species: Homo sapiens
Database: GenCC gene-disease validity submissions
Identifier: MONDO:0957997

Genes (1):
- MANF (mesencephalic astrocyte derived neurotrophic factor): moderate (autosomal recessive, PanelApp Australia) PMID:26077850 PMID:33500254
